# GO0086091 regulation of heart rate by cardiac conduction

Organism: Homo sapiens
Source: miEAA, miRWalk GO mature

microRNAs (25):
hsa-let-7b-5p, hsa-let-7e-5p, hsa-miR-1-3p, hsa-miR-122-5p, hsa-miR-124-3p, hsa-miR-133a-3p, hsa-miR-133b, hsa-miR-155-5p, hsa-miR-15b-5p, hsa-miR-16-5p, hsa-miR-186-5p, hsa-miR-210-3p, hsa-miR-222-3p, hsa-miR-24-3p, hsa-miR-26b-5p, hsa-miR-296-3p, hsa-miR-30a-5p, hsa-miR-30c-5p, hsa-miR-335-5p, hsa-miR-34a-5p, hsa-miR-615-3p, hsa-miR-7-5p, hsa-miR-744-5p, hsa-miR-877-3p, hsa-miR-9-5p
